Organism: Homo sapiens
Source: Harmonizome dataset COSMIC Cell Line Gene CNV Profiles
Set type: cell line
Association: gene-cell line associations by copy number variation of gene across cell lines
Measurement: copy number variation by microarray

High copy number (17):
- TRPC7 (transient receptor potential cation channel subfamily C member 7)
- PSEN1 (presenilin 1)
- CDK12 (cyclin dependent kinase 12)
- NEUROD2 (neuronal differentiation 2)
- PPP1R1B (protein phosphatase 1 regulatory inhibitor subunit 1B)
- STARD3 (StAR related lipid transfer domain containing 3)
- TCAP (titin-cap)
- PNMT (phenylethanolamine N-methyltransferase)
- MIR4728 (microRNA 4728)
- MIEN1 (migration and invasion enhancer 1)
- PGAP3 (post-GPI attachment to proteins phospholipase 3)
- GRB7 (growth factor receptor bound protein 7)
- ERBB2 (erb-b2 receptor tyrosine kinase 2)
- IKZF3 (IKAROS family zinc finger 3)
- ERC2 (ELKS/RAB6-interacting/CAST family member 2)
- CCAT1 (colon cancer associated transcript 1)
- MECOM (MDS1 and EVI1 complex locus)

Low copy number (10):
ANKFY1 UBE2G1 CYB5D2 ZZEF1 LRRFIP2 MLH1 APOD MIR570 SDHAP2 ALG1L2

Set: SK-OV-3
